Organism: Homo sapiens
Source: miEAA, miRWalk GO mature

microRNAs (33):
- hsa-miR-338-5p
- hsa-miR-96-5p
- hsa-miR-615-3p
- hsa-miR-92a-3p
- hsa-miR-205-5p
- hsa-miR-19a-3p
- hsa-miR-545-3p
- hsa-miR-185-5p
- hsa-miR-9-5p
- hsa-miR-33a-5p
- hsa-miR-130b-3p
- hsa-miR-27a-3p
- hsa-miR-628-3p
- hsa-miR-1-3p
- hsa-miR-335-5p
- hsa-miR-124-3p
- hsa-miR-26b-5p
- hsa-miR-26a-5p
- hsa-miR-215-5p
- hsa-miR-940
- hsa-miR-877-3p
- hsa-miR-148b-3p
- hsa-miR-34c-5p
- hsa-miR-192-5p
- hsa-miR-223-3p
- hsa-miR-324-5p
- hsa-miR-19b-3p
- hsa-miR-93-5p
- hsa-miR-30b-5p
- hsa-miR-33b-5p
- hsa-miR-221-3p
- hsa-miR-7-5p
- hsa-miR-758-3p

microRNA set: GO0034185 apolipoprotein binding
